Organism: Drosophila melanogaster
Source: FlyEnrichr library GO Biological Process GeneRIF Predicted zscore
Set type: genes predicted for the term from their co-expression with genes already linked to it

Genes (39):
- Ada2b (transcriptional Adaptor 2b)
- alphaTub67C (alpha-Tubulin at 67C)
- BicD (Bicaudal D)
- BigH1 (Histone H1 variant BigH1)
- cact (cactus)
- Cdk1 (Cyclin-dependent kinase 1)
- CG3632 (uncharacterized protein)
- CG6927 (uncharacterized protein)
- Cnot4 (CCR4-NOT transcription complex subunit 4)
- CycA (Cyclin A)
- Drep2 (DNA fragmentation factor-related protein 2)
- for (foraging)
- gcl (germ cell-less)
- GILT1 (Gamma-interferon-inducible lysosomal thiol reductase 1)
- gnu (giant nuclei)
- grp (grapes)
- gus (gustavus)
- Hsf (Heat shock factor)
- Hsp22 (Heat shock protein 22)
- IKKepsilon (I-kappaB kinase epsilon)
- Jabba (jabba)
- krz (kurtz)
- lok (loki)
- Mad (Mothers against dpp)
- me31B (maternal expression at 31B)
- mol (moladietz)
- mtrm (matrimony)
- Nadk1b (NAD kinase 1b)
- Nbr (Nibbler)
- Nost (Nostrin)
- Pxt (Peroxinectin-like)
- QC (Glutaminyl cyclase)
- Sod3 (Superoxide dismutase 3)
- Sps2 (Selenophosphate synthetase 2)
- Stim (Stromal interaction molecule)
- Tctp (Translationally controlled tumor protein)
- Tl (Toll)
- tor (torso)
- Traf6 (TNF-receptor-associated factor 6)

Gene list: regulation of cellular response to oxidative stress (GO:1900407)
